Organism: Saccharomyces cerevisiae S288C
Source: Saccharomyces Genome Database phenotype annotations

Genes whose perturbation gives this phenotype (1):
- TAP42 (Tap42p): conditional, classical genetics, elevated temperature (37°C), induction of CIT2 mRNA, an Rtg target gene, is absent after rapamycin-treatment of temperature-shift PMID:12820961; conditional, classical genetics, elevated temperature (37°C), induction of GLN1 mRNA, involved in the nitrogen discrimination pathway, is absent after rapamycin-t PMID:12820961

Phenotype: RNA accumulation: decreased (sirolimus)
Parent terms: is a RNA accumulation: decreased
